# laminin-213 trimer

Organism: Gallus gallus
Source: Gene Ontology annotations
Aspect: cellular component
Evidence codes: IEA electronic annotation

A laminin complex composed of alpha2, beta1 and gamma3 polypeptide chains.

Genes annotated directly (3):
- LAMA1 (laminin subunit alpha 1): part of, IEA
- LAMB1 (laminin subunit beta 1): part of, IEA
- LOC101748153 (laminin subunit beta-2-like): part of, IEA

Identifier: GO:0043261
Synonyms: laminin-12 complex; laminin-213 complex
Parent terms: is a laminin trimer
